Human papillomavirus 159 E2 protein (gene: E2)
Homo sapiens, Enrichr library Virus-Host PPI P-HIPSTer 2020

Set type: human proteins that interact, or are predicted to interact, with a virus or viral protein
Resource: http://phipster.org/

Genes (40):
ARHGEF4 ATM BAG3 BRCA1 BRD4 BRDT CD8A CDK2 CSNK2A1 CTNNB1 ELAVL1 ESR1 EZR FN1 GRB2 GSK3B HSP90AA1 ITGA4 LILRB1 LRRK2 PFAS RAD23B SFN SIRT1 SQSTM1
SRC STAT1 STAT3 SYVN1 TARS1 TRIB3 TRIM28 U2AF2 VCAM1 YWHAB YWHAE YWHAG YWHAH YWHAQ YWHAZ
